# Usp44

Organism: Mus musculus
Source: miEAA, NPInter mature

microRNAs (15):
- mmu-miR-466j
- mmu-miR-466h-5p
- mmu-miR-467e-3p
- mmu-miR-185-5p
- mmu-miR-709
- mmu-miR-382-3p
- mmu-miR-467b-3p
- mmu-miR-466k
- mmu-miR-467h
- mmu-miR-466c-3p
- mmu-miR-130b-3p
- mmu-miR-466d-3p
- mmu-miR-669n
- mmu-miR-291b-3p
- mmu-miR-130a-3p
